Organism: Homo sapiens
Source: Harmonizome dataset GO Biological Process Annotations 2015
Set type: biological process

Genes (207):
ABCA1, ADRB2, AKTIP, ALMS1, ALS2, ANKFY1, ANKRD27, ANKRD50, AP1G1, AP1M1, AP2A1, AP3D1, AP4M1, AP5B1, AP5M1, AP5S1, AP5Z1, ARFRP1, ARL1, ARL4C, ATG14, BECN1, BECN2, BET1L, BLOC1S3,
BLOC1S5, BLOC1S6, CD63, CDX2, CHMP2A, CHMP2B, CHMP4A, CHMP4B, CHMP4C, CHMP5, CHMP6, CHMP7, COMMD1, CORO1A, DCLK1, DCTN1, DENND2A, DENND3, DENND5A, DOP1B, DPY30, EEA1, EHD1, EHD2, EHD3,
EHD4, EMP2, ENTR1, EPG5, EPS15, ERC1, EVI5, FHIP1B, FLNA, GBF1, GCC2, GOSR1, GOSR2, GPRASP1, HGS, HMGXB4, HOOK1, HOOK2, HOOK3, HTT, KIF13A, KIF16B, KLHL20, LMAN1, LMTK2,
LRBA, LYST, M6PR, MGRN1, MICALL1, MICALL2, MON2, MTM1, MYO1D, NBEA, NBEAL2, NSMAF, PHETA1, PHETA2, PICALM, PIK3C3, PIK3R4, PIKFYVE, RAB10, RAB11A, RAB11B, RAB11FIP3, RAB12, RAB13, RAB14,
RAB17, RAB32, RAB35, RAB38, RAB41, RAB5A, RAB5B, RAB5C, RAB6A, RAB6B, RAB6C, RAB7A, RAB7B, RAB9A, RAB9B, RASSF9, RBSN, RGP1, RHOB, RHOBTB3, RIC1, RILP, RNF126, RPS27A, SCYL2,
SGSM2, SGSM3, SLC18A2, SLC30A6, SNAPIN, SNF8, SNX1, SNX16, SNX17, SNX18, SNX2, SNX27, SNX33, SNX4, SNX5, SNX6, SNX8, SNX9, SORT1, SPAG9, SQSTM1, STAM, STAM2, STX10, STX16,
STX5, STX6, STX8, SURF4, SYS1, TBC1D10A, TBC1D10B, TBC1D10C, TBC1D14, TBC1D17, TBC1D5, TINAGL1, TMED9, TOM1, TRAK1, TRAPPC10, TRIM27, TSG101, UBA52, UBB, UBC, UBE2O, USP6NL, VAMP3, VAMP7,
VIPAS39, VPS13A, VPS16, VPS25, VPS26A, VPS26B, VPS28, VPS29, VPS35, VPS36, VPS37A, VPS37B, VPS37C, VPS37D, VPS4A, VPS4B, VPS51, VPS53, VPS54, VTA1, VTI1A, VTI1B, WAS, WASHC1, WASHC2A,
WASHC2C, WASHC4, WASHC5, WDFY3, WDFY4, YKT6, ZFYVE16

Gene set: endosomal transport
The directed movement of substances into, out of or mediated by an endosome, a membrane-bounded organelle that carries materials newly ingested by endocytosis. It passes many of the materials to lysosomes for degradation. (Gene Ontology, GO_0016197)
Link: http://amigo.geneontology.org/amigo/term/GO:0016197
